protein phosphatase 1 binding
Candidozyma auris, Gene Ontology annotations

Binding to a protein phosphatase 1.

Identifier: GO:0008157
Parent terms: is a protein phosphatase binding
Aspect: molecular function
Evidence codes: IEA electronic annotation

Genes annotated directly (1):
- CJI97_001028: enables, IEA
